IPO8
Homo sapiens, Enrichr library BioPlex 2017

Set type: proteins that physically interact with the named protein or belong to its complex
Resource: http://bioplex.hms.harvard.edu/

Genes (12):
AKR1C2, BSG, GALNT16, HP1BP3, PNKD, PTGER3, REPIN1, SIGLECL1, TNFSF13B, ZNF331, ZNF354C, ZSCAN5A
